Organism: Danio rerio
Source: FishEnrichr library Phenotype GeneRIF Predicted zscore
Set type: genes predicted for the term from their co-expression with genes already linked to it

Genes (50):
abrab, adarb1a, adora2aa, agrn, avpr1ab, cc2d2a, chrna6, clcn2b, diaph2, disc1, dlx4b, draxina, ebf2, egfra, emx3, fgf2, fgfrl1b, gcgrb, gli2b, gna12a, hmcn2, il6st, islr2, ldb2a, lmx1bb,
lrp2a, lrp5, mef2cb, mmp15b, mtf1, mul2, myog, nes, nrarpb, pax3a, pax7b, pcdh15a, pdgfrb, rab6a, sim1a, six7, smad7, sox5, spred2b, tbx16l, tfap2c, tgfb1a, tnfrsf1a, zbtb33, zdhhc16a

Set: reticular formation
